Organism: Saccharomyces cerevisiae S288C
Source: Alliance of Genome Resources disease annotations
Evidence codes: IEA electronic annotation

Associated genes (1):
- APL6 (AP-3 complex subunit beta): implicated via orthology, IEA based on AP3B2 (Hsa)

Disease: developmental and epileptic encephalopathy 48
A developmental and epileptic encephalopathy characterized by seizure onset before 1 year of age, global developmental delay, intellectual disability, absent speech, and minimal or absent motor development that has material basis in homozygous or compound heterozygous mutation in the AP3B2 gene on chromosome 15q25.
Identifier: DOID:0080448
Synonyms: AP3B2-RELATED CONDITION; DEE48; early infantile epileptic encephalopathy 48; EIEE48
Parent terms: is a early infantile epileptic encephalopathy; is a autosomal recessive disease; is a developmental and epileptic encephalopathy
